# HP_SPLENIC_RUPTURE

Organism: Homo sapiens
Source: MSigDB 2026.2.Hs, Human Phenotype Ontology

Splenic rupture. A breach of the capsule of the spleen. [https://orcid.org/0000-0002-0736-9199]

Members (6):
- FGA (fibrinogen alpha chain)
- COL3A1 (collagen type III alpha 1 chain)
- SCARB2 (scavenger receptor class B member 2)
- FGG (fibrinogen gamma chain)
- GBA1 (glucosylceramidase beta 1)
- FGB (fibrinogen beta chain)

Exact source: HP:0012223
